Organism: Xenopus tropicalis
Source: Gene Ontology annotations
Aspect: biological process
Evidence codes: IBA biological aspect of ancestor

Genes annotated directly (1):
- baz1a (bromodomain adjacent to zinc finger domain 1A): involved in, IBA

Further genes annotated to more specific terms (3):
- eri1 (exoribonuclease 1)
- eri2 (ERI1 exoribonuclease family member 2)
- eri3 (ERI1 exoribonuclease family member 3)

GO term: regulation of heterochromatin formation
Any process that modulates the frequency, rate, extent or location of heterochromatin formation.
Identifier: GO:0031445
Synonyms: regulation of heterochromatin assembly
Parent terms: is a regulation of gene expression; is a regulation of heterochromatin organization
Regulates: regulates heterochromatin formation
Child terms with annotated genes: regulation of regulatory ncRNA-mediated heterochromatin formation (3); negative regulation of heterochromatin formation (3)
